Lymphedema congenital
Homo sapiens, Enrichr library Rare Diseases AutoRIF Gene Lists

Set type: genes associated with a disease
Resource: https://amp.pharm.mssm.edu/geneshot/

Genes (101):
LEF1, MSC, SOX7, XYLT1, CCBE1, LCT, MARS1, NODAL, TUBB3, NIPBL, HK3, RORC, FOXC2, BCR, NSD1, LAT, PHOX2A, MYC, PIK3CA, IFNG, FGFR4, KCNJ8, PTS, CAV1, FBXO32,
ADM, KIF11, IGF1R, RELN, PROX1, IKBKG, FLT4, RACK1, SKI, KRAS, EGF, C2, B3GAT3, NKX2-5, PKHD1, NMS, INSC, B3GALT6, CACNA1C, TSC2, ACVR1, TYK2, SETBP1, FOXF2, VEGFC,
FOXO3, TSC1, SMAD3, CANX, MTOR, VEGFD, HP, BRAF, ASXL1, NFATC1, FOXL2, GATA2, PIEZO1, RASA1, GJC2, CDK5, SRI, VLDLR, CD4, MPL, ACE, POMC, PIP, HRAS, SOX18,
ABCC9, KIF21A, STS, TEK, GJA1, IKBKB, COIL, SOX17, CD34, SRL, DCHS1, RRM2B, PTPN14, C3, LYVE1, CHAT, POLE, TBX1, PDPN, C5, MAL, FAT4, B4GALT7, PALM, OPA1,
POLG
